# syntrophin complex

Organism: Canis lupus familiaris
Source: Gene Ontology annotations
Aspect: cellular component
Evidence codes: IEA electronic annotation

A protein complex that includes alpha-, beta1-, beta2-syntrophins and syntrophin-like proteins; the syntrophin complex binds to the second half of the carboxy-terminal domain of dystrophin; also associates with neuronal nitric oxide synthase.

Genes annotated directly (2):
- SNTG2 (syntrophin gamma 2): part of, IEA
- SNTG1 (syntrophin gamma 1): part of, IEA

Identifier: GO:0016013
Parent terms: is a plasma membrane protein complex; part of dystrophin-associated glycoprotein complex
